ZNF592
Homo sapiens, miEAA, miRTarBase mature

microRNAs (11):
- hsa-miR-10a-5p
- hsa-miR-125b-5p
- hsa-miR-148b-5p
- hsa-miR-3064-3p
- hsa-miR-4277
- hsa-miR-4727-5p
- hsa-miR-4769-3p
- hsa-miR-6738-3p
- hsa-miR-6817-5p
- hsa-miR-6874-3p
- hsa-miR-8081
